Organism: Drosophila melanogaster
Source: Alliance of Genome Resources curated wild-type expression

Genes expressed here (1):
- Ugt36D1 (UDP-glycosyltransferase family 36 member D1): (adult stage, in situ reporter) PMID:16802334; (adult stage, in situ reporter)

Further genes annotated to more specific terms (1):
fru

Structure: lobula columnar neuron LC10
Lobula columnar neuron whose cell body lies in the dorsal region of the lateral cell body region. Its axon crosses ipsilaterally along the anterior optic tract, projecting to the anterior optic tubercle (AOTU). There are 2 main subtypes, which differ in how they project in the AOTU. For each subtype the relative order of the terminals along the dorsal/ventral axis of the AOTU matches the order along the anterior/posterior axis in the lobula.
Identifier: FBbt:00100482
Synonyms: LC10; Lcn10
Parent terms: is a lobula columnar neuron
Child terms with annotated genes: lobula columnar neuron LC10B (1)
